Organism: Drosophila melanogaster
Source: Gene Ontology annotations
Aspect: biological process
Evidence codes: IMP mutant phenotype

Genes annotated directly (1):
- Tbh (Tyramine beta hydroxylase): involved in, IMP PMID:17360588

Further genes annotated to more specific terms (116):
- AGO1 (Argonaute-1)
- mir-961 (mir-961 stem loop)
- mir-960 (mir-960 stem loop)
- Lkr (Leucokinin receptor)
- mir-279 (mir-279 stem loop)
- qvr (quiver)
- dyw (daywake)
- Gabat (gamma-aminobutyric acid transaminase)
- 5-HT2A (5-hydroxytryptamine (serotonin) receptor 2A)
- Hsp83 (Heat shock protein 83)
- mir-980 (mir-980 stem loop)
- Sesn (Sestrin)
- foxo (forkhead box, sub-group O)
- Ih (I[[h]] channel)
- Clk (Clock)
- Dup99B (Ductus ejaculatorius peptide 99B)
- SPR (Sex peptide receptor)
- Nca (Neurocalcin)
- Itpr (Inositol 1,4,5,-trisphosphate receptor)
- EcR (Ecdysone receptor)
- Pdf (Pigment-dispersing factor)
- mir-962 (mir-962 stem loop)
- Dop1R2 (Dopamine 1-like receptor 2)
- 5-HT1A (5-hydroxytryptamine (serotonin) receptor 1A)
- spag (spaghetti)
- Bx (Beadex)
- Est-6 (Esterase 6)
- Ets96B (Ets96B)
- ITP (Ion transport peptide)
- Pdfr (Pigment-dispersing factor receptor)
- mir-276b (mir-276b stem loop)
- Dh31 (Diuretic hormone 31)
- Pink1 (PTEN-induced putative kinase 1)
- cue (cueball)
- SLC22A (SLC22A family member)
- BTBD9 (BTB (POZ) domain containing 9)
- SIFa (SIFamide)
- mir-375 (mir-375 stem loop)
- Dop1R1 (Dopamine 1-like receptor 1)
- cyc (cycle)
- Khc-73 (Kinesin heavy chain 73)
- inc (insomniac)
- mir-92a (mir-92a stem loop)
- mir-263b (mir-263b stem loop)
- Sh (Shaker)
- Acer (Angiotensin-converting enzyme-related)
- Pka-C1 (Protein kinase, cAMP-dependent, catalytic subunit 1)
- Rac1 (Rac1)
- CrebB (Cyclic-AMP response element binding protein B)
- sand (sandman)
- homer (homer)
- mir-959 (mir-959 stem loop)
- Pura (Puratrophin-1-like)
- Ide (Insulin degrading metalloproteinase)
- mir-964 (mir-964 stem loop)
- lncRNA:yar (yellow-achaete intergenic RNA)
- egh (egghead)
- Fmr1 (Fragile X messenger ribonucleoprotein 1)
- Galphas (G protein alpha subunit s)
- Trim9 (Tripartite motif containing 9)
- trsn (translin)
- mir-210 (mir-210 stem loop)
- Alk (Anaplastic lymphoma kinase)
- park (parkin)
- Pi3K92E (Phosphatidylinositol 3-kinase 92E)
- me31B (maternal expression at 31B)
- Oamb (Octopamine receptor in mushroom bodies)
- hll (heimdall)
- mir-963 (mir-963 stem loop)
- per (period)
- Fas2 (Fasciclin 2)
- TfAP-2 (Transcription factor AP-2)
- Sirt1 (Sirtuin 1)
- AstC (Allatostatin C)
- Mip (Myoinhibiting peptide precursor)
- mir-276a (mir-276a stem loop)
- dod (dodo)
- Tmc (Transmembrane channel-like)
- Pi3K21B (Pi3K21B)
- Ilp2 (Insulin-like peptide 2)
- S (Star)
- nan (nanchung)
- Shab (Shaker cognate b)
- Gr43a (Gustatory receptor 43a)
- Mbs (Myosin binding subunit)
- mnb (minibrain)
- rho (rhomboid)
- SP (Sex Peptide)
- Obp56h (Odorant-binding protein 56h)
- Rdl (Resistant to dieldrin)
- Gadd45 (Growth arrest and DNA damage-inducible 45)
- CG2120 (uncharacterized protein)
- speck (speck)
- rho-5 (rhomboid-5)
- Lk (Leucokinin)
- bgm (bubblegum)
- RYa (RYamide)
- iav (inactive)
- Trhn (Tryptophan hydroxylase neuronal)
- wake (wide awake)
- Cul3 (Cullin 3)
- BG642312 (BG642312)
- Hk (Hyperkinetic)
- InR (Insulin-like receptor)
- Pka-R1 (Protein kinase, cAMP-dependent, regulatory subunit type 1)
- tim (timeless)
- sNPF-R (short neuropeptide F receptor)
- Rho1 (Rho1)
- Fbxl4 (F box and leucine-rich-repeat gene 4)
- mir-996 (mir-996 stem loop)
- ppk (pickpocket)
- rut (rutabaga)
- Atx2 (Ataxin-2)
- mld (molting defective)
- cry (cryptochrome)
- Ktl (Kctd12-like)

GO term: regulation of behavior
Any process that modulates the frequency, rate or extent of behavior, the internally coordinated responses (actions or inactions) of whole living organisms (individuals or groups) to internal or external stimuli.
Identifier: GO:0050795
Synonyms: regulation of behaviour
Parent terms: is a regulation of multicellular organismal process
Regulates: regulates behavior
Child terms with annotated genes: regulation of circadian sleep/wake cycle (50); regulation of egg-laying behavior (9); positive regulation of behavior (36); negative regulation of behavior (19); regulation of feeding behavior (28); regulation of locomotion involved in locomotory behavior (2); regulation of olfactory learning (13); regulation of male mating behavior (2); regulation of foraging behavior (1); regulation of locomotor rhythm (17); regulation of mechanosensory behavior (3)
